Organism: Mus musculus
Source: Gene Ontology annotations
Aspect: biological process
Evidence codes: IEA electronic annotation; IMP mutant phenotype; ISO sequence orthology; ISS sequence or structural similarity

Genes annotated directly (3):
- Ctsa (cathepsin A): involved in, IMP PMID:12505983; ISS; IEA; ISO
- Snca (synuclein, alpha): involved in, ISO
- Snrnp70 (small nuclear ribonucleoprotein 70 (U1)): involved in, IEA; ISO

GO term: negative regulation of chaperone-mediated autophagy
Any process that stops, prevents or reduces the frequency, rate or extent of chaperone-mediated autophagy.
Identifier: GO:1904715
Synonyms: down regulation of chaperone-mediated autophagy; down-regulation of chaperone-mediated autophagy; downregulation of chaperone-mediated autophagy
Parent terms: is a negative regulation of autophagy; is a negative regulation of protein catabolic process; is a regulation of chaperone-mediated autophagy
Regulates: negatively regulates chaperone-mediated autophagy
